Organism: Homo sapiens
Source: DSigDB
Evidence: approved drug, PubChem bioassay activity

Targets (1):
- ADRB2 (adrenoceptor beta 2): Kd 2.51 uM; Kd 2.51189 uM; EC50 3.16228 uM

Compound: terbutaline
